Organism: Homo sapiens
Source: Harmonizome dataset InterPro Predicted Protein Domain Annotations
Set type: protein domain
Association: protein-protein domain associations by sequence similarity to domain signatures
Measurement: association by computational motif search

Genes (73):
- FBXO15 (F-box protein 15)
- FBXW4 (F-box and WD repeat domain containing 4)
- FBXO28 (F-box protein 28)
- FBXO2 (F-box protein 2)
- FBXO36 (F-box protein 36)
- FBXO42 (F-box protein 42)
- FBXL5 (F-box and leucine rich repeat protein 5)
- BTRC (beta-transducin repeat containing E3 ubiquitin protein ligase)
- FBXL15 (F-box and leucine rich repeat protein 15)
- FBXO44 (F-box protein 44)
- FBXW5 (F-box and WD repeat domain containing 5)
- FBXO30 (F-box protein 30)
- FBXL13 (F-box and leucine rich repeat protein 13)
- FBXW2 (F-box and WD repeat domain containing 2)
- FBXO11 (F-box protein 11)
- FBXO4 (F-box protein 4)
- FBXW10B (F-box and WD repeat domain containing 10B)
- FBXO17 (F-box protein 17)
- FBXO8 (F-box protein 8)
- FBXL14 (F-box and leucine rich repeat protein 14)
- FBXW9 (F-box and WD repeat domain containing 9)
- FBXO40 (F-box protein 40)
- FBXO25 (F-box protein 25)
- FBXL4 (F-box and leucine rich repeat protein 4)
- FBH1 (F-box DNA helicase 1)
- FBXO27 (F-box protein 27)
- FBXL22 (F-box and leucine rich repeat protein 22)
- FBXO33 (F-box protein 33)
- FBXO6 (F-box protein 6)
- FBXL20 (F-box and leucine rich repeat protein 20)
- FBXO41 (F-box protein 41)
- FBXL17 (F-box and leucine rich repeat protein 17)
- KDM2A (lysine demethylase 2A)
- FBXO32 (F-box protein 32)
- FBXO22 (F-box protein 22)
- FBXW7 (F-box and WD repeat domain containing 7)
- ELOA (elongin A)
- CCNF (cyclin F)
- FBXO21 (F-box protein 21)
- TMEM183BP (transmembrane protein 183B, pseudogene)
- FBXO16 (F-box protein 16)
- FBXW11 (F-box and WD repeat domain containing 11)
- FBXO5 (F-box protein 5)
- FBXO48 (F-box protein 48)
- FBXL2 (F-box and leucine rich repeat protein 2)
- FBXO3 (F-box protein 3)
- FBXO34 (F-box protein 34)
- KDM2B (lysine demethylase 2B)
- FBXO46 (F-box protein 46)
- FBXW8 (F-box and WD repeat domain containing 8)
- FBXL6 (F-box and leucine rich repeat protein 6)
- FBXO38 (F-box protein 38)
- FBXO39 (F-box protein 39)
- FBXW12 (F-box and WD repeat domain containing 12)
- ECT2L (epithelial cell transforming 2 like)
- FBXL3 (F-box and leucine rich repeat protein 3)
- FBXL7 (F-box and leucine rich repeat protein 7)
- FBXO7 (F-box protein 7)
- FBXL21P (F-box and leucine rich repeat protein 21, pseudogene)
- FBXW10 (F-box and WD repeat domain containing 10)
- FBXO47 (F-box protein 47)
- FBXL18 (F-box and leucine rich repeat protein 18)
- SKP2 (S-phase kinase associated protein 2)
- FBXL16 (F-box and leucine rich repeat protein 16)
- FBXO31 (F-box protein 31)
- FBXL19 (F-box and leucine rich repeat protein 19)
- FBXL12 (F-box and leucine rich repeat protein 12)
- TMEM183A (transmembrane protein 183A)
- FBXO10 (F-box protein 10)
- FBXO45 (F-box protein 45)
- FBXL8 (F-box and leucine rich repeat protein 8)
- FBXO24 (F-box protein 24)
- FBXO9 (F-box protein 9)

Gene list: F-box domain
Link: https://www.ebi.ac.uk/interpro/entry/IPR001810
